Gene set: NANOG 18692474 ChIP-Seq MESCs Mouse
Species: Mus musculus
Database: Enrichr library ChEA 2022
Study: PMID:18692474
Set type: target genes near binding peaks of a transcription factor in ChIP experiments
Resource: https://maayanlab.cloud/chea3/

Genes (2172):
Usp6nl, Spry4, Gipc3, Tomm40, Mme, Slc12a9, Ascl1, Gpr19, Rgs16, Slc27a3, Slc6a15, Slc30a3, Vegfc, Eif2d, Plxna2, Ddr2, Mmp11, Gapdh, Sdhb, Spred2, Sppl3, Zbtb1, Brms1, Cdyl, Slc41a2,
Cst3, Pdgfrl, Ezh1, Otud4, Nbr1, Rnf125, Rrn3, Ltc4s, Bag1, Tlr3, Ssr2, Rnase12, Dmtn, Klf3, Mecp2, Cpne2, Mb, Cox6b2, Wnt5a, Fbp1, Isg15, G0s2, Gnat1, Pipox, Nol9,
Nt5dc3, Ccnc, Ppp1r9a, Fgf1, Grik3, Socs2, Pccb, Mgat4a, Slc12a4, Fndc3b, Nr6a1, Lmbrd2, Prdx1, Ptgis, Slc25a41, Rps13, S100a1, Dstn, Cacybp, Fbxo15, Atoh1, Lama1, Nolc1, Foxa2, Src,
Tcerg1, Gbe1, Tlk1, Lrrc28, Cdh10, Ncf2, Myh9, Tmbim1, Kcng3, Acvr2a, Chek2, Rai1, Dpp6, Gprc5a, Slc45a1, Bzw1, Flrt3, Chst10, Coil, Susd2, Il2rg, Khdrbs3, Wsb2, Fgfr2, Mrgpre,
Abcd4, Bach1, Gclc, Ralgps2, Rpp21, Foxp4, Srms, Stmn2, Cenpm, Tmem109, Npepps, Ube2e1, Mafb, Smyd3, Coq2, Shf, Pepf, Casp3, Cfp, Samd4b, Tcf3, Chchd2, Yars2, Tmem135, Agpat2,
Uxs1, Rab12, Ttc9b, Magoh, Kif18a, Scube2, Lefty1, Steap2, Ppp3ca, Abcg1, Abcg2, Foxd1, Cdx1, Ankrd55, Snx5, Rgs6, Cspg5, Olfml2a, Mlx, Ppih, Tubb3, Rragd, Spic, Gjb5, Slc29a1,
Krtap5-5, Trerf1, Dmd, Fscn1, Tuba1a, Grb2, Gpr6, Prap1, Mrpl37, Fgf4, Fkbp4, Fubp3, Scyl1, Pir, Mapk4, Mrps23, Camk2b, Ier2, Exosc2, Rbbp5, Enpp3, Wrnip1, Ifitm5, Ly6g6d, Ctnnal1,
Kctd15, Prps1, Cyp1b1, Zfr, Ap3b2, Col9a2, Wtap, Sp2, Mboat2, Patz1, Slc2a3, Pde1b, Sall4, Lag3, Qtman, Helb, Il17rd, Prss8, Krt8, Rin1, Itgav, Cln5, Elavl2, Snx13, Edn1,
Sftpd, Id2, Eif4b, Aurkc, Amotl2, Upk1a, Arsa, Laptm4b, Ostf1, Hmmr, Tgfbr3, Etv6, Nfkbia, Ms4a10, Podxl, Rfx5, Gja1, Sulf2, Cept1, Atp11b, Aqp9, Scgb1a1, Cltb, Slco4c1, Cldn4,
Mog, Fcho2, Phactr1, Maml1, Hsd11b1, Gsr, Dppa3, Actn1, Slc25a4, Itgb8, Prpf39, Itgb5, Rpp25, Ptpn22, Ppif, Ap3m2, Hvcn1, Dhx32, Rfng, Ncam1, Slc6a6, Oas2, Saa1, Rhob, Dnmt3b,
Btrc, Zfp42, Sumo1, Itpk1, Parp1, Jarid2, Dnase1, Cdc123, Kcnk5, Ggps1, Ephb3, Acp5, Nphs1, Hhip, Dst, Mical1, Lyrm1, Usp28, Ms4a5, Mpdu1, Fgf17, Ntn1, Ltbp1, Sp3, Eef2k,
Itpkc, Prkar2a, Pde4dip, Ina, Grap2, Plscr1, Rif1, Pdyn, Lmo3, Amacr, Rxrg, Huwe1, Rpl23, F10, Txndc5, Ptgs1, Ltb, Plekha2, Adra1b, Dtwd2, Uck2, Apoc1, Wdr5, Nrp2, Eif2s2,
Cdkl4, Casq2, Cdx2, Tiparp, Enc1, Tnfrsf18, Atp1b1, Moap1, Crygd, Pcmtd1, Dll4, Pef1, Ralgds, Slc39a2, Hyal3, Gchfr, Hexb, Clk4, Spc24, Sh3rf1, Atf1, Idua, Nedd4l, Arhgef10l, Spire1,
Sbk1, Znhit3, Eif4g3, Llgl2, Vdac3, Mdga1, Nedd4, Zscan22, Prdm10, Scgn, Tnf, Nsmaf, Tmem51, Hoxb2, Epc2, Rps14, Sugt1, Havcr1, A4galt, Nes, Galnt1, Tgfa, Lpp, Ccne2, Epb41l3,
Sin3a, Slc25a23, Gbf1, Tbc1d10b, Actc1, Mrpl38, Rassf3, Neurog3, Dgcr2, Hexim1, Tnfrsf19, Elmo1, Rac1, Ap3b1, Scn5a, Rnd3, Sumo3, Wasf2, Sez6, Snrpa, Prrt3, Hoxb3, Slc10a5, Ccdc38, Lysmd1,
Clec12a, Acyp1, Kpnb1, Akap12, Tom1, Msx1, Aire, Lrrn2, Lef1, Fbxw10, Pcdhga12, Rtn4, Timd4, Gpr157, Nip7, Etv5, Ninj1, Tnfsf12, Dclre1a, Lcor, Kbtbd8, Lrrtm3, Arl15, Cenpi, Hoxb13,
Aqp11, Herc4, Tas1r1, Rab3ip, Ephx2, Hdac6, Tfdp1, Rab8b, Mxd3, Tcta, Cfap263, Rprm, Sox4, Pdia6, Pptc7, Mrps24, Cspp1, Thap2, Cflar, Lactb2, Sms, Ly6e, Lamc2, Chmp1b, Gck,
Sec24b, Trim26, Ldhb, Fhit, Avpi1, Hs6st1, Cerkl, Pim2, Mras, Fgd4, Tbc1d1, Mmp20, Mmp25, Cacna2d1, Apoa2, Rbbp7, Dll1, Taar5, Lsm10, Clcc1, Eras, Prr3, Nudt1, Gemin7, Gpx4, Tnfaip8l2,
Gpr153, Pacs1, Pcf11, Cstf1, S100a13, Ypel5, Creb3l2, Sirpa, Zw10, Ablim1, Ralbp1, Zc3hav1l, Mad1l1, Cds1, Cdc42ep3, Snapc3, Setx, Eral1, Ubl7, Fancc, Krtdap, Utrn, Rxfp3, B4galt6, Nkiras2,
Dcdc2a, Pik3cd, Psmd5, Crispld1, Dapp1, Phactr3, Bcas3, Msgn1, Qrich1, Lrat, Rfc5, Tmed1, Rapgef2, Brd4, Dgke, Mgat3, Acvr1b, Ppt1, Arvcf, Ifrd2, Gadd45g, Ogfod1, Pcsk1n, Hsh2d, Rps3a1,
Ripply1, Sox2, Thbs2, Tbx4, Polr2e, Ybx1, Pink1, Zdhhc8, Vcpip1, Spsb2, Gjb3, Snx16, Ric8b, Idh2, Spef1, Gtse1, Tmprss5, Ctdsp1, Gip, Vrk3, Dock3, Chd2, Nav1, Slc26a1, Eef1a1, Foxp1,
Myt1, Rcor2, Zic5, Armcx1, Bmi1, Itgb6, Sema5b, Mtss1, Dcc, Pdss1, Fut1, Wdr55, Frem2, Rxra, Apobec2, Mrpl51, Chst8, Usp49, Sall3, Mybl2, Cdh5, Nme1, Ankrd11, Pum1, Slc3a2,
Uhrf2, Gmeb1, Ap3m1, Fndc7, Spaca5, Ncoa4, Kcnj16, Tspan32, Dixdc1, Nfam1, Zbtb17, Alkbh7, Mdm4, Prkci, Krt17, Gabrp, Myoz3, Pdcd1lg2, Sars2, Fbf1, Lrpap1, Cd200r1, Ctbp2, Tal2, S100g,
Ccdc60, Cuedc2, Bcl11a, Spred1, Baz2a, Tec, Tgoln2, Phc1, Frrs1, Ier5l, Nudt5, Arid5b, Fezf2, Top2a, Zranb3, Hsdl2, Gsta4, Rtp4, Mbp, Nkx6-2, Pknox2, Rreb1, Stk35, Prep, Ubl3,
Syt17, Inppl1, Scamp5, Adam23, Epas1, Hlf, Itpr1, Hat1, Agpat4, Bmpr1b, Lypla1, Cdc14b, Ugcg, Man2a1, Zdhhc21, Atf7, Stoml1, Sdhc, Rab4b, Kifc3, Kcmf1, Mrfap1, Adipor2, Nudt21, Slc5a1, Map3k5,
Notch1, Fabp3, Pam, Slc16a2, Ggt1, Rap1b, Myo5a, Prmt3, Zfand1, Kirrel1, Nfe2l1, Nrf1, Snx10, Vill, Fzd5, Scn2b, Nid2, Cth, Tmem70, Gdf3, Nanos3, Vars2, Crlf1, Rac2, Acbd4, Tcea1,
Onecut1, Xpnpep1, Etv2, Tlx1, Htr3b, Gnat2, Zic3, Atp1b3, St14, Mlxip, Slc25a36, Lfng, Lhx3, Pgls, Stat4, Lgals9, Eif4ebp1, Pafah1b1, Fez2, Fgr, Cidea, Spint1, Sema6a, Nhsl1, Mrps12,
Stat1, Dusp6, Alkbh8, Rasip1, Acd, Fbxo31, Cgnl1, Ddx17, Mrps10, Apobec1, Foxd4, Skp2, Msh2, Cryzl1, Tmem19, Arhgap10, Arhgap21, Clcn6, Atp11a, S100a10, Zp3, Klf12, Pdgfc, Opn3, Creld1, Cdc23,
Rps6ka5, Fbxl5, Snx11, Tdrd3, Xkr9, Kctd3, Adam17, Taar2, Cox7a1, Cripto, Zmat5, Pcdhga11, Timp1, Dnajb8, Hesx1, Rhoa, Sacs, Pfkp, Apbb1, Polr3gl, Slc25a1, Drc8, Acsbg2, Spata3, Cnga3,
Sh3rf2, Prdx4, Cdh1, Hexa, Slc30a1, Snurf, Set, Psen2, Vps18, Ywhaq, Ankrd1, Slc5a11, Cabp4, Ei24, Cox4i1, Atg10, Adra1a, Usp22, Nqo1, Slc38a4, Nlgn3, Slco5a1, Cdx4, Uts2r, Tigd4,
Ell2, Zyg11b, Map1lc3b, Timp4, Pdzk1, Rnaseh2b, Ldhd, B3gnt7, Pla2g10, Tm7sf3, Hic2, Basp1, Kcnk1, Pik3r5, Camk1g, Fzd2, Wnt16, Pdlim1, Pard6a, Shroom3, Wdr82, Crp, Sall1, Sbsn, Spire2,
Tubb2b, Plcxd1, Adam19, Ankrd17, Cables2, Calr3, Mtf2, Ppp2r2d, Rnf10, Fen1, Gtf2ird2, Crtac1, Ehf, Pspn, Slc44a4, Gnai2, Msmb, Ptprg, Olig2, Loxl4, Upp2, Sdc4, Flcn, Raly, Vpreb1a,
Hk3, Sypl2, Il6st, Mta3, Vwc2, Slc12a2, Il23a, Elovl6, Bcat2, Adam9, Golph3, Ppm1e, Prss23, Ralb, Spsb4, Pmpcb, Mcl1, Rcc2, Slc12a6, Dpagt1, Ube2d3, Per3, Kcnj9, Aanat, Ptpn13,
Il17d, Msx2, Atxn2, Hells, P2rx3, Itga6, Ly96, Son, Gstp1, Tbl1xr1, Ccdc14, Actl6a, Igf2, Hk1, Gnrh1, Ceacam18, Fbxo28, Srd5a2, Hck, Mdm2, Aff1, Ksr1, Mas1, Traf7, Hibadh,
Dip2b, Pcdhgc5, Elavl4, Gls2, Rere, Atp6v0b, Epb41l1, Phf3, Lmbrd1, Tmem39a, Ppp1r9b, Cs, Arl6ip5, Slco2a1, Bmx, Tulp2, Gpbp1, Prkaa2, Tpd52, Ppp1r14a, Nkx1-2, Krt12, Dlgap3, Prkag1, Scnm1,
Xrcc5, Sp1, Scml2, Ext1, Irf1, Klf9, Ppp2r2b, Dab2ip, Gse1, Tbc1d25, Bach2, Cd9, Efhb, Igfbp2, Phf13, Ndufb4, Krt9, Scarb2, Myo18a, Xrn2, Eid3, Tnfrsf1b, Eya1, Six3, Tex264,
Popdc3, Plp1, Ttc23, Slc37a2, Sox7, Plce1, Liph, Csnk1e, Nefl, Plod1, Tbc1d9, Plekhf2, Sgce, Rcn1, Kctd2, Nudcd2, Clcn3, Aqr, Kif21a, Zfp57, Sirt1, Pou2f3, Rhpn2, Gpr83, Zbtb20,
Baiap2l2, Synj2bp, Iars2, Tspan17, Caln1, Rb1, Nf2, Spp1, Osbpl1a, Gpc6, Banf1, Smyd2, Actrt2, TPTE2, Paip2, Cdc42ep4, Dgkh, Mib2, Mpnd, Kcna2, Gas1, Tpm3, Atp1a1, Cic, Kif13b,
Ntrk2, Nucks1, Matn3, Zfp36l2, Etv4, Clk1, Setd1b, Plekha1, Gpr37l1, Prdx6, Tead3, Dgkq, Tprkb, Vpreb3, Zfyve28, Lefty2, Arrdc5, Myc, Tmem60, Fkbp5, Rab4a, Csnk2a2, Zic4, Rapgef5, Kirrel2,
Spag6, Mtus1, Prdm14, Ccdc77, Gpr152, Thsd4, M6pr, Cstf2t, Frs2, Pomp, Drc5, Yes1, Eomes, Nfe2l2, Frmd4b, Fdft1, Nr2e1, Tomm34, Ccnyl1, Atp10a, Gmppa, Pdha1, Zcchc10, Ccnjl, Gna14,
Slc13a2, Tgfbi, Kcnj8, Myo7a, Fgfr1, Nfib, Exosc6, Nodal, Wif1, Spryd4, Hoxc13, Nell1, Hoxb7, Tbc1d24, Crb3, Drg1, Rusc2, Chn2, Hip1r, Mocos, Pim1, Atxn7l1, Zcrb1, Pdgfa, Map3k7,
Bub1, Pltp, Ccdc12, Rps8, Parp16, Zdhhc23, Ndst1, Ccr7, Slc14a2, Cmas, Kti12, Pdlim3, Oaz2, Larp7, Nkx2-2, Dusp1, Trib2, Abcc4, Lrrc15, Hmgcr, Dact2, Elovl7, Ldlrad3, Inpp5d, Tpm4,
Apba2, Adamtsl4, Brca1, Cald1, Tor3a, Usp48, Zbp1, Foxb1, St6gal1, Urm1, Clec4e, Cfh, Fignl1, Lrp2, Porcn, Calm2, Id3, Zdhhc19, Dpp4, Rerg, Iqck, Unc5b, Jag1, Pknox1, Mrpl4,
Mobp, Kcnq2, Mthfd1l, Zfp82, Cog8, Tmeff1, Sema6c, Btn2a2, Prg3, Gbx2, Rps19, Tbxas1, Pkd2l2, Rabgap1l, Mdfi, Gtpbp6, Atf6, Ddx54, Scgb3a1, Cdkn1b, Nit2, Dusp14, Tmed8, Coro1b, Appbp2,
Rab5b, Ckap2, Lzts2, Arcn1, Gpr87, Nsf, Lmo4, Aldh3a1, Itsn1, Ptprt, Smpd1, Cd14, Ogt, Jam3, Pitpnc1, Fgf21, Lap3, Asb4, Rai14, Mrps31, Grhl3, Snai1, Gbp5, Mov10, Rest,
Lrig3, Syt3, Parvb, Slc35f2, Zbtb12, Sox15, Tead4, Pip5k1c, Trim44, Vav3, Fbxo9, Cachd1, Itgb3, Invs, Abl1, Mycn, Kbtbd2, Rgmb, Tspan9, Bmf, Mark4, Smarcc2, Capns1, Nxph1, Tm9sf4,
Cct8, Synj2, Raf1, Dkk1, Serinc5, Eno1, Flt1, Padi4, Ttf1, Pole, Tcf20, Arhgap17, Pdk1, Rffl, Ndufv2, Slc25a13, Cdh13, Slc4a2, Enpp6, Satb1, Wnt7b, Gpx1, Megf9, Rad21, Rabgef1,
Zswim1, Birc6, Plekhg3, Slc1a3, Dek, Cdh3, Slc9a2, Lix1, Tgm1, Cd2, Hhat, Sema3f, Stk38l, Rft1, Gad2, Tshz2, Arhgap12, Zfhx2, Vapa, Baiap2, Pfdn1, Slc27a2, Rbms2, Robo1, Dmxl1,
Alg8, Dido1, Dph2, Lrch4, Tmem165, Gsn, Cxcr4, Rhou, Mgat5b, Zc3hav1, Pcdhga10, Mcf2, Mthfd1, Ss18, Ldha, Jam2, Rybp, Cd47, Eif1, Ube2o, Pdgfra, Inha, Rab38, Cdv3, Pdpk1,
Shoc2, Opa3, Gad1, Neurod1, Tph2, Zzz3, Nr1i3, Sdf2, Ulk1, Phtf2, Gal3st1, Map4k4, Cldn23, Ptger2, Egf, Fabp9, Hint1, Tyro3, Trem2, Hs6st2, Pde7a, Tmem106a, Amt, Ccr6, Fbxl6,
Hmx2, Nlrc3, Zfp36l1, Zfp1, Tle4, Tns3, Cln6, Lhfpl2, Lrp6, Zdhhc13, Angptl1, Supt6, Stam, Pcdhgb7, Senp1, Ppp1r1a, Stambpl1, Lysmd3, Neurod2, Dtna, Anxa11, Ankrd6, Tcap, Mafa, Fbxl13,
Glrx, Tnfrsf13c, Lgi1, Pde8b, Sh2d4b, Zcchc9, Gpr179, Ptpn18, Osbp2, Trim13, Dnajb6, Otop1, Calca, Rbm4, Hectd2, Glud1, Vangl1, Morc3, Kcnmb2, Coq5, Pitx2, Acly, Mybl1, Becn1, Saxo6,
Cyp11a1, Dctn2, Rabif, Trpm1, Utf1, Copz2, Mfap5, Fgd1, Cnn3, Baiap2l1, Arid2, Dpep3, Arhgef18, Ccl25, Kit, Ndrg4, Vps36, Kcnip4, Pcdhga8, Wnt8a, Klhl5, Ywhag, Coasy, Uqcrh, Ubap2,
Nup153, Atp8a1, Mn1, Atp2b2, Pdpn, Rdx, Slc2a1, Plekhm1, Bcar3, Gpr84, Cenpa, Slco4a1, Fgf10, Has3, Fryl, Nanog, Tm2d2, Nfat5, Vit, Ddr1, Mtm1, Cpa2, Rpa2, Klhl34, Pvr,
Vkorc1, Pcyt1b, Nudt13, Klhl13, Traf3ip2, Tmem11, Socs3, Vps54, Rarg, Hdlbp, Pik3c2b, Chsy1, Muc4, Fmnl1, Tecta, Sema3e, Sap30bp, Sf3b1, Rhof, Chpt1, Slc30a2, Zbtb34, Hmgb1, Casd1, Abhd2,
Arfgap3, Capzb, G3bp2, Kirrel3, Arnt, Rps10, Dnmt3l, Emb, Klhdc8a, Ttll6, Egln3, Tfb1m, Stmn1, Etv1, Ptges3, Prr11, Wasf3, Tomm40l, Nnmt, Lasp1, Ebf4, Ube2s, Gsta3, Kif3a, Ifnar1,
Fnbp1, Prrg4, Cbx5, Pbx1, Crygc, Klhl2, Blnk, Fundc1, Hdac1, Gata3, Pmp22, Pxmp2, Enah, Pctp, Mcf2l, Them4, Irx5, Bcat1, Cysltr1, Pcbd2, Arid3b, Fmn1, Txnrd1, Chmp5, Coro6, Ptpn2,
Osr2, Slc7a3, Mc1r, Dppa2, Cobl, Reg3g, Tmcc3, Shc4, Pkd2, Chml, Wdr1, Tmsb10, Npy, Tmod3, Fgf5, Hook2, Pcdhgb5, Fbln1, Tnfrsf10b, Plekhg4, Smarcad1, Adipor1, Aurka, Spint4, Hes1,
Pdcl2, Golga7, Ascc2, Ppp1r15b, Eea1, Adnp, Ovol2, Lemd1, Srgap3, Hax1, Abcc12, Jak3, Zbtb40, Fn1, Arhgef10, Luzp1, Mef2d, Vim, Meis1, Grtp1, Socs7, Gps1, Zdhhc17, Cga, Mtmr3,
Aven, Rnf32, Mcts1, Sp9, Sdc2, Prkg2, Eif4a2, Ly6g6c, Slc25a40, Slit2, Aph1a, Kncn, Fbxo22, Trim25, Gadd45a, Megf11, Pkia, Mtrf1l, Map4k3, Sfrp4, Tcf7l2, Cplx1, Ankfy1, Pde4a, Dyrk3,
Epc1, St3gal4, Nde1, Taar6, Gfod1, Dlc1, Amd1, Zc3h3, Mtmr12, Smtnl1, Mc5r, Pdzd4, Cckar, Smg7, Tle3, Pou5f1, Calm1, Tbx3, Cast, Spry2, E2f2, Ppp1r14d, Adrb3, Dhdh, Gna13,
Rfx1, Lima1, Pdzd7, Prpf19, Dbf4, Hoxd11, Tnfsfm13, Cdca7l, Grhl2, Gpd2, Has1, Coro2b, Spats1, Dmtf1, Sf3b5, Ankrd10, Npm3, Bcl2l14, St8sia1, Ccnd3, Kif5a, Trip6, Tcf4, Lrrc34, Peli3,
Sfrp1, Efnb2, Bace1, Lamc3, Letmd1, Cldn3, Ireb2, Ldhc, Tmem140, Rps29, Aldh1a2, Taf5l, Rhbdd2, Ypel2, Pkmyt1, Tacc2, Sertad4, Arhgap28, Pcnt, Blm, Tatdn2, Pecam1, Ptgfrn, Cdsn, Gfra3,
Irx4, Lrrc41, Msln, Ywhab, Anln, Cops5, Mkrn1, Scrt1, Rab5c, Hmgb3, Ncor1, Barhl1, Heg1, Psmd7, Clps, Trp53, Ncoa5, Slc7a7, Nfatc2ip, Vbp1, Ranbp1, Pif1, Lsm2, Dock8, G6pc2,
Slc37a1, Fzd7, Htr7, Actn4, Tnip1, Sema4b, Zbtb16, Ddit4, Mef2c, Akap1, Btbd9, Rbm14, Myo3b, Crk, Ncor2, Cacna1i, Nt5e, Dlgap2, Rhd, Ptpre, Samm50, Slc25a20, Nanp, Atp1b2, Slc45a4,
Mbnl2, Tead1, Phox2b, Atg4c, Dnajc7, Gan, Gsta2, Hps3, Schip1, Abhd11, Zcchc8, Fbxw11, Pml, Zbtb39, Mbtps1, Dock5, Arl6, Nr5a2, Dmkn, Plekha4, Acot1, Isg20, Rab20, Rap2a, Ucp2,
Igf2bp2, Ush1g, Arid4b, Sgcd, Eed, Trim8, Stk40, Tpm1, Gpa33, She, Slmap, Palmd, Ppef2, Gfi1b, Gprc5b, Sec61g, Grsf1, Reep3, Rab24, Glt1d1, Osbpl3, Crisp2, Commd3, Xkr5, Scamp2,
Ccne1, Kifc1, Trim71, Cdca3, Fbxo27, Mdfic, Notch4, Dbt, Ldb1, Cdh6, Aebp2, Aspa, Tnk2, Csrp1, Ppm1k, Cbx7, Itga1, Rps21, Aqp3, Slc15a1, Pglyrp3, Prom1, Ccdc124, Dscam, Il2,
Rab15, Psors1c2, Tmem87b, Irx2, Plcd3, Otx2, Tac4, Plk3, Uaca, Sparcl1, Folr2, Pla2g4e, Fgf6, Nubpl, Rasgrp1, Zscan10, Adk, Vdac1, Atp8b2, Hspa2, Pxdn, Gnas, Ppic, Hs3st3b1, Rxfp4,
Cbx1, Sgms2, Nicn1, Tbl1x, Apoe, Map3k3, Pdcd7, Agtrap, Slc15a3, Cuedc1, Tor1aip2, Txlna, Pax6, Gsg1, Atf3, Dennd2c, Ak2, Fgfbp1, Sox13, Zbtb32, Ankrd44, Enoph1, Med12, Ap2m1, Gpr21,
Dhrs3, Itk, L1td1, Rnase11, Cnnm2, Kctd4, Wwp1, Crtap, Ifitm2, Pnpla3, Parp9, Klf2, Glrx2, Fndc1, Fzd8, Zbtb44, Sesn2, Mogat1, Hyal2, Ttll3, Rtn3, Gtf2b, B4galt1, Cox7b, Kcnj6,
Ppp1r14b, Camkk2, Acvr1, Tcea3, Hoxd3, Zic2, Brpf3, Adh7, Nudt3, Lrrc9, Mknk1, Syncrip, Erf, Izumo1, Tmsb4x, Krt1, Ebf2, Stag1, Glb1, Pgd, Plcb3, Chd9, Entpd1, Npc1, Cep55,
Zc3h11a, Tesk2, Cdk5, Gcnt2, Tspan15, Max, Glul, Igf1, Fut9, Sat1, Tmc7, Pphln1, Slc43a1, Rassf4, Asxl1, Ypel4, Ampd2, Mllt6, Upk3b, Evx1, Commd4, Plcg2, Sh3kbp1, Morc1, Mbtps2,
Hoxa1, Etnk2, Rapgefl1, B4galnt3, Tuba4a, Ttn, Usp46, Ankrd40, Cox5a, Ptprz1, Sorbs1, Ddit4l, Dnd1, Kctd6, Manea, Dbp, Bpnt1, Snai3, Icmt, Tcp11, Kcnrg, Lgr4, Slc39a14, Rnf135, Evx2,
Clybl, Rpl37a, Mbtd1, Plek2, Bphl, Hbs1l, Zkscan1, Sod2, Gramd1a, Lrrc36, Mtrr, Smpdl3b, Atp6v1g3, Neurog1, Gstt2, Senp2, Rasl10b, Stk38, Adpgk, Bahd1, Sult1a1, Stac2, Ndufv1, Ly75, Baz2b,
Tle6, Rasl11b, Ahcy, Tdg, Upp1, Kcng4, Vezf1, Saa4, Nfasc, Msh6, L2hgdh, Trh, Ctsf, Ccbe1, Sfn, Eps15, Gpt2, Wdr27, Rfx2, Top3a, Gpc4, Chfr, Abca6, Defb1, Slc44a3,
Tmem40, Mta2, Ptch1, Scn1a, Lama5, Klhl12, Zfand5, Dhx35, Lrrc2, Dppa4, Fbxo32, Mlh3, Leng9, Cimap1a, Rgs12, Ifitm1, Hivep3, Glod5, Sdcbp2, Epn2, Pmaip1, Cd4, Ufm1, Cep70, Sox11,
Slc9a9, Bst2, Skil, Gjb4, Iqgap1, Tmem63a, Nod1, Stx3, Phf20, Idh3b, Itga9, Wee1, Dnmt3a, Rnase9, Prmt8, Garnl3, Prtg, Abcd3, Fzd10, Coq10a, Bcl3, Rnf138, Cd6, Ttyh1, Wdr47,
Bmp4, Dppa5a, Mapkap1, Rfx4, Xpa, Rttn, Gtpbp4, Kcna7, Nufip2, Mgat4c, Rev3l, Rpl21, Gbp4, Slc44a1, Ociad2, Clpp, Ankrd52, Gzf1, Twf2, Hoxb1, Pak4, Cdk2ap1, Trak1, Slc9a8, Immt,
Cyb561, Smarca2, Neurog2, Zmym1, Ap1s3, Nr0b1, Ankrd35, Crkl, Atpaf2, Glra2, Sertad2, Kcnip2, Pcdhgc3, Lats2, Anp32a, Cldn2, Slc12a7, Bahcc1, Ckb, Ifit1, Usp5, Hes3, Alpk3, Rpe, Dhrs7b,
F2rl1, Dapk1, Id1, Klhdc7a, Hmg20b, Dusp12, Trim36, Armc10, Clpb, Sh3bgrl3, Tnrc6b, Zbtb4, Prr13, Kif11, Ror1, Actr1b, Oxr1, Eif2ak3, Lonrf1, Osbpl6, Sap30, Rbpms2, Lrig1, Hsf2, Rps26,
Lonrf2, Cd38, Det1, Ehmt1, Tex2, Trim62, Gtf2a1, Nck2, Gnpnat1, Bst1, Fsd1l, Ly6h, Ctdsp2, Spdef, Lmx1b, Gpr4, Sec14l1, Snrpn, Klk15, Ldhal6b, Rpap1, Hrh2, Trit1, Cstf3, Nhlrc2,
Phip, Cxxc4, Zc3h12a, Twsg1, Timm10, Pcgf6, Kcnn1, Ubd, Ube2v2, Recql5, Pitpnm3, Hyal1, Gli2, Uhrf1, Smcr8, Lyrm7, Pbk, Pla2g1b, Dync1li1, Ebf3, Csnk2a1, Vgll4, Unc13a, Arih2, Guca2a,
Dcun1d3, Tex14, Ahnak, Khsrp, F13b, Smarcal1, Csn3, Peg10, Fads2, Rps23, Epb41l4a, Iapp, Cul2, Pnp, Efnb3, Frat2, Spin1, Mcam, Grm4, Hoxd12, Rexo2, Tjp3, Pcdhgc4, Atcay, Ptprs,
Mthfr, Pou4f3, Isx, Mllt10, Hdac4, Commd7, Epb41l2, Epha2, Tmem139, Acp6, Rax, Top3b, Ehmt2, Rgma, Hsp90aa1, Ppp3r1, Nxt1, Pde1a, Smad7, Htr1d, Mgat4b, Pou2f1, Ppia, Aldh2, Sfxn1,
Fgf8, Gemin4, Slc25a26, Vrk1, Hoxb6, Dpysl4, Chd7, Gpr161, Tbc1d13, Sox21, Stk39, Bub3, Rnf13, Sh3gl2, Hoxd13, F11r, Asns, Slc6a1, Srrm2, Sfmbt1, Ghrh, Plekha7, Sash1, Cnot10, Tmprss11a,
Tgm2, Lta, P4ha3, Hdgf, Slc15a4, Gbp2b, Epha1, Actr3b, Ddc, Trim2, Fbxo17, Casz1, C1qtnf9, Thumpd3, Pcdhga9, Il20ra
